# prolapse of female genital organ

Organism: Xenopus tropicalis
Source: Alliance of Genome Resources disease annotations
Evidence codes: IEA electronic annotation

A female reproductive system disease that is characterized by the descent of one or more of the pelvic structures (bladder, uterus, vagina) from the normal anatomic location toward or through the vaginal opening.

Associated genes (1):
- inhba (inhibin subunit beta A): implicated via orthology, IEA based on Inhba (Mmu)

Further genes annotated to more specific terms (79):
ace, add1, agtr2, aldh18a1, aldh1a2, alx4, atp7a, bmp4, cbl, cc2d2a, cep290, col1a1, col3a1, eln1, ep300, frem1, gata4, gata6, gon7, hmgn2, htr2a, igf1, igf1r, igf2, igfbp5,
kif14, kif7, kit, lage3, lrp1, lrp2, mks1, msx2, myod1, myrf, ndst1, nkx2-1, nos2, nos3, notch3, nr2f2, nup107, nup133, osgep, pax3, pdgfra, pitx2, pls3, ptgds, ptger1,
ptgir, rpgrip1l, rxra, scnn1a, scnn1b, sftpa, sftpa1, sftpb, slc6a4, slit2, slit3, sod1, sod2, sox7, tgfb1, tmem107, tmem216, tmem67, tnf, tp53rk, tprkb, vegfa, vegfb, wdr4, wdr73,
wt1, yrdc, zbtb16, zfpm2

Identifier: DOID:1284
Parent terms: is a female reproductive system disease
Child terms with annotated genes: enterocele (79)
